GO term: CGU codon-amino acid adaptor activity
Species: Candida parapsilosis CDC317
Database: Gene Ontology annotations
Description: A triplet codon-amino acid adaptor activity that recognizes a CGU codon.
Identifier: GO:0033429
Synonyms: CGT codon-amino acid adaptor activity
Parent terms: is a triplet codon-amino acid adaptor activity
Aspect: molecular function
Evidence codes: ISM sequence model

Genes annotated directly (3):
- tR(ACG)2: enables, ISM PMID:9023104
- tR(ACG)3mt: enables, ISM PMID:9023104
- tR(ACG)1: enables, ISM PMID:9023104
